# TMEM223

Organism: Homo sapiens
Source: Enrichr library BioPlex 2017
Set type: proteins that physically interact with the named protein or belong to its complex
Resource: http://bioplex.hms.harvard.edu/

Genes (29):
TOR1AIP2, MTHFR, ATP12A, ATP7B, HLA-C, LRRTM1, IPPK, SDCBP, KCNA5, PDCD1, TNFRSF10B, CTH, ADGRE5, MME, PTPRD, RBM27, CHRNA3, SLC7A1, UPK1A, PCDHAC2, PCDHA4, ERGIC3, KLHL22, YIPF3, TRDN,
HTR3C, LPAR1, SLC39A5, C3orf52
